microRNA set: glycosphingolipid biosynthetic process
Species: Homo sapiens
Database: miEAA, miRPathDB GO Biological process mature

microRNAs (1):
- hsa-miR-205-5p
